Organism: Homo sapiens
Source: miEAA, miRPathDB GO Cellular component mature

microRNAs (5):
hsa-miR-1307-3p, hsa-miR-423-3p, hsa-miR-4743-5p, hsa-miR-484, hsa-miR-615-3p

microRNA set: U12-type spliceosomal complex
